Set: Abnormal Response To New Environment MP:0001413
Species: Mus musculus
Database: Enrichr library MGI Mammalian Phenotype Level 4 2024
Set type: genes associated with a phenotype
Resource: http://www.informatics.jax.org/

Genes (36):
- Abcd4 (ATP-binding cassette, sub-family D member 4)
- Adcy3 (adenylate cyclase 3)
- Adgrb1 (adhesion G protein-coupled receptor B1)
- Apba2 (amyloid beta precursor protein binding family A member 2)
- Apoe (apolipoprotein E)
- Atp1a2 (ATPase, Na+/K+ transporting, alpha 2 polypeptide)
- Chl1 (cell adhesion molecule L1-like)
- Chrna4 (cholinergic receptor, nicotinic, alpha polypeptide 4)
- Chrnb2 (cholinergic receptor nicotinic beta 2 subunit)
- Clcn3 (chloride channel, voltage-sensitive 3)
- Clock (clock circadian regulator)
- Cyb561 (cytochrome b-561)
- Gnao1 (guanine nucleotide binding protein, alpha O)
- Gnas (GNAS complex locus)
- Gria1 (glutamate receptor, ionotropic, AMPA1 (alpha 1))
- Gtf2ird1 (general transcription factor II I repeat domain-containing 1)
- Htr2c (5-hydroxytryptamine (serotonin) receptor 2C)
- Ifng (interferon gamma)
- Mybpc3 (myosin binding protein C, cardiac)
- Myg1 (melanocyte proliferating gene 1)
- Myo10 (myosin X)
- Nipal3 (NIPA-like domain containing 3)
- Ntan1 (N-terminal Asn amidase)
- Opa1 (OPA1, mitochondrial dynamin like GTPase)
- Oprl1 (opioid receptor-like 1)
- Pbx3 (pre B cell leukemia homeobox 3)
- Prmt8 (protein arginine N-methyltransferase 8)
- Rtl4 (retrotransposon Gag like 4)
- Shank3 (SH3 and multiple ankyrin repeat domains 3)
- Slc18a2 (solute carrier family 18 (vesicular monoamine), member 2)
- Slc4a10 (solute carrier family 4, sodium bicarbonate cotransporter-like, member 10)
- Slc6a4 (solute carrier family 6 (neurotransmitter transporter, serotonin), member 4)
- Stub1 (STIP1 homology and U-Box containing protein 1)
- Tor1a (torsin family 1, member A (torsin A))
- Ttll4 (tubulin tyrosine ligase-like family, member 4)
- Vdr (vitamin D (1,25-dihydroxyvitamin D3) receptor)
